Organism: Homo sapiens
Source: Harmonizome dataset GeneRIF Biological Term Annotations
Set type: biological term
Association: gene-biological term associations from literature-supported statements describing functions of genes
Measurement: association by literature curation

Genes (13):
- ZW10 (zw10 kinetochore protein)
- COG4 (component of oligomeric golgi complex 4)
- GBF1 (golgi brefeldin A resistant guanine nucleotide exchange factor 1)
- COG1 (component of oligomeric golgi complex 1)
- COG7 (component of oligomeric golgi complex 7)
- STX5 (syntaxin 5)
- COG6 (component of oligomeric golgi complex 6)
- RAB6A (RAB6A, member RAS oncogene family)
- RINT1 (RAD50 interactor 1)
- TMF1 (TATA element modulatory factor 1)
- SOX4 (SRY-box transcription factor 4)
- STX6 (syntaxin 6)
- SCFD1 (sec1 family domain containing 1)

Set: cog
